PFOCR Pathways 2023
Organism: Homo sapiens
Source: Enrichr
Each entry lists genes read from a pathway figure of a published paper.

## PMC4437805 F1
Genes: RYK, GSK3B, LRP6, LRP5, NOTUM, RAC1, ROR2, ROR1

## PMC4438421 F3
Genes: MYD88, TBK1, TRAF6, IRF3, TIRAP, TRAF3, IRF7

## PMC4438467 F1
Genes: CYP27A1, ABCA1, APOA1, SCAP, LDLR

## PMC4439567 F1
Genes: SMAD3, SMAD2, SMAD5, BAMBI, SMAD1

## PMC4440595 F2
Genes: SMAD5, SMAD4, ID1, SMAD1, SMAD7, BMP6

## PMC4440618 F5
Genes: APC, CAPRIN2, CDH1, LRP6, LRP5

## PMC4440769 F11
Genes: SHARPIN, TRAF1, TAB3, TRAF2, TAB2, TAB1

## PMC6357482 F6
Genes: ZEB1, PTEN, PDCD4, SPRY2, LPA

## PMC4440880 F1
Genes: CXCL12, FLT3, CXCR4, PIM1, MTOR

## PMC4441295 F5
Genes: GSK3B, MMP2, CDK2, BAX, MMP9

## PMC5601168 F1
Genes: GSK3B, APC, LRP6, AXIN2, LRP5, CCN4

## PMC4441984 F4
Genes: SOCS3, STAT1, CDX2, STAT3, BCL2, SMAD7, MTOR, VEGFA

## PMC3027599 F5
Genes: IRF4, SAA2, LY96, PCSK9, PMAIP1, FMOD

## PMC4442437 F10
Genes: CD40, IL10, CCL20, CD80, TLR9

## PMC4443295 F4
Genes: SON, GIPR, CASR, FFAR4, SCTR, FFAR2, RAMP1, GIP

## PMC4443896 F1a
Genes: CEBPB, STAT3, GAST, GRB2, MTOR, JAK2

## PMC4444031 F4
Genes: JUN, APC, LRP6, LRP5, DKK1, NLK

## PMC4444189 F6
Genes: NDUFB7, COX4I2, NDUFS5, NDUFS4, COX6A2, NDUFV1

## PMC4833573 F2
Genes: CDKN2A, FGFR1, PTPN11, NF1, TP53, BRAF, MTOR

## PMC4444401 F6
Genes: MMP13, IL1R1, IRS1, STAT3, OSM, OSMR

## PMC4445242 F3
Genes: CD4, CD28, PLCG1, CD38, CD37, GRB2, ITK

## PMC4445275 F1
Genes: TEC, AR, CTSK, LBP, FADD, TAB2, CD14, VASP

## PMC4447120 F1
Genes: LDHA, KEAP1, CUL3, TP53, PDK1

## PMC7673844 F1
Genes: PSAT1, SHMT2, SHMT1, PHGDH, PSPH

## PMC4449286 F5
Genes: GIGYF1, GIGYF2, GRB10, ZFP598, TNRC6B, ZNF598, RBM12

## PMC2970638 F8
Genes: FH, MAX, MAPKAPK2, FAS, FLNB, CS

## PMC4449713 F4
Genes: RHEB, AKT1, AKT2, ULK2, TSC2, ULK1, TSC1

## PMC4449815 F8
Genes: YAP1, SHH, SMO, SUFU, NF2

## PMC4450280 F8
Genes: RELA, NOTCH1, GSK3B, NCOR2, NOTCH2, ADAM10

## PMC4451040 F2
Genes: C6, APC, KLHL27, AEN, CS

## PMC4451058 F2
Genes: DUOX2, PGP, NOD2, ADO, CFTR

## PMC4451739 F9
Genes: CR1, FH, PLG, CD46, C3

## PMC4451983 F2
Genes: AR, CD4, HNRNPL, STAT3, WDR5, IFNG

## PMC4452063 F1
Genes: SFRP2, BCL9, APC, LRP6, LRP5

## PMC4452063 F2
Genes: BCL9, APC, LRP6, LRP5, SOST

## PMC4689294 F1
Genes: GSK3B, APC, LRP6, LRP5, ROR2, DAAM1

## PMC4452412 F7
Genes: CXCL12, SMO, CXCR4, SUFU, PTCH1

## PMC4452922 F7
Genes: IRF1, PSMB8, STAT1, IFNG, BAX, IRF9, PIAS1, TYK2

## PMC4453221 F1
Genes: APC, TAFAZZIN, LRP6, LRP5, SOST, SFRP1

## PMC4682888 F2
Genes: IRS2, STAT6, JAK3, JAK1, TLR4

